GO term: copper ion binding
Species: Macaca mulatta
Database: Gene Ontology annotations
Description: Binding to a copper (Cu) ion.
Identifier: GO:0005507
Synonyms: copper binding
Parent terms: is a transition metal ion binding
Child terms with annotated genes: cupric ion binding (3); cuprous ion binding (8)
Aspect: molecular function
Evidence codes: IBA biological aspect of ancestor; IEA electronic annotation; ISS sequence or structural similarity

Genes annotated directly (7):
- ANG (angiogenin): enables, ISS
- CUTA (cutA divalent cation tolerance homolog): enables, IBA
- TP53 (tumor protein p53): enables, IEA; ISS
- PRNP (prion protein): enables, IEA; IBA; ISS
- SOD1 (superoxide dismutase 1): enables, IBA; IEA; ISS
- SNCA (synuclein alpha): enables, IEA; ISS
- IL1A (interleukin 1 alpha): enables, IEA; ISS

Genes annotated directly: enables, IEA (32):
- GPC1 (glypican 1)
- PAM (peptidylglycine alpha-amidating monooxygenase)
- COX17 (cytochrome c oxidase copper chaperone COX17)
- OR4E2 (olfactory receptor family 4 subfamily E member 2)
- SLC31A1 (solute carrier family 31 member 1)
- HEPH (hephaestin)
- MT-CO2
- HEPHL1 (hephaestin like 1)
- LOXL2 (lysyl oxidase like 2)
- A0A5F7ZRN1
- SNAI3 (snail family transcriptional repressor 3)
- LOXL3 (lysyl oxidase like 3)
- COA6 (cytochrome c oxidase assembly factor 6)
- F8 (coagulation factor VIII)
- LOXL4 (lysyl oxidase like 4)
- APOA4 (apolipoprotein A4)
- LOXL1 (lysyl oxidase like 1)
- MOXD1 (monooxygenase DBH like 1)
- PARK7 (Parkinsonism associated deglycase)
- COMMD1 (copper metabolism domain containing 1)
- COX11 (cytochrome c oxidase copper chaperone COX11)
- DBH (dopamine beta-hydroxylase)
- COX2 (cytochrome c oxidase subunit II)
- TYR (tyrosinase)
- A0A5F7ZAL9
- CP (ceruloplasmin)
- LOX (lysyl oxidase)
- MT3 (metallothionein 3)
- LOC720269
- ATOX1 (antioxidant 1 copper chaperone)
- F5 (coagulation factor V)
- S100A5 (S100 calcium binding protein A5)

Genes annotated directly: enables, IEA; IBA (4):
AOC2 ATP7B CCS LOC708053

Genes annotated directly: enables, IBA; IEA (5):
- ATP7A (ATPase copper transporting alpha)
- PRND (prion like protein doppel)
- AOC1 (amine oxidase copper containing 1)
- SOD3 (superoxide dismutase 3)
- CUTC (cutC copper transporter)

Further genes annotated to more specific terms (3):
SNCB, SNCG, SUMF1
